Organism: Danio rerio
Source: Gene Ontology annotations
Aspect: biological process
Evidence codes: IBA biological aspect of ancestor

Genes annotated directly (1):
- tbx5a (T-box transcription factor 5a): involved in, IBA

GO term: cardiac left ventricle formation
The developmental process pertaining to the initial formation of a left cardiac ventricle from unspecified parts.
Identifier: GO:0003218
Parent terms: is a cardiac ventricle formation; part of cardiac left ventricle morphogenesis
